Organism: Drosophila melanogaster
Source: Gene Ontology annotations
Aspect: molecular function
Evidence codes: IBA biological aspect of ancestor; IEA electronic annotation; ISS sequence or structural similarity; NAS non-traceable author statement

Genes annotated directly (1):
- PIG-K (Phosphatidylinositol glycan anchor biosynthesis class K): enables, IEA; ISS; IBA

Complexes and other annotated entities (1):
- GPI-anchor transamidase complex: enables, NAS PMID:33496978

GO term: GPI-anchor transamidase activity
Catalysis of the formation of the linkage between a protein and a glycosylphosphatidylinositol anchor. The reaction probably occurs by subjecting a peptide bond to nucleophilic attack by the amino group of ethanolamine-GPI, transferring the protein from a signal peptide to the GPI anchor.
Identifier: GO:0003923
Parent terms: is a cysteine-type endopeptidase activity; is a transferase activity, transferring nitrogenous groups
